Panel: Hereditary Spastic Paraplegia
Organism: Homo sapiens
Source: PanelApp Australia gene panels (green: diagnostic grade; amber: borderline; red: low evidence)
This panel contains genes that cause both isolated and complicated hereditary spastic paraplegia. The panel was created by merging the HSP panels created by RMH and VCGS, and is a consensus panel used by both.
Parent terms: is a Neurology and neurodevelopmental disorders

Genes on the panel (178):
- ALDH18A1: green, (both monoallelic and biallelic; Spastic paraplegia 9B, autosomal recessive, MIM#	616586; Spastic paraplegia 9A, autosomal dominant, MIM# 601162) PMID:26026163 PMID:29915212
- ERLIN1: green, (biallelic; Spastic paraplegia 62, 615681; Hereditary spastic paraplegia)
- CAPN1: green, (biallelic; Spastic paraplegia 76 autosomal recessive, 616907; MONDO:0014827) PMID:27153400
- ATP2B4 (ATPase plasma membrane Ca2+ transporting 4): amber, (monoallelic; Pure and complicated hereditary spastic paraplegia) PMID:29691679 PMID:25798335
- PLP1: green, (x-linked; Spastic paraplegia 2, X-linked, MIM#	312920) PMID:15627202 PMID:8012387
- FSD1L: green, (biallelic; Neurodevelopmental disorder with seizures, spastic tetraparesis, and vision impairment, MIM# 621643) PMID:41720098
- L1CAM: green, (x-linked; Hereditary spastic paraplegia, 308840; MASA syndrome, 303350)
- PSEN1: green, (monoallelic; Alzheimer disease, type 3, with spastic paraparesis and apraxia, MIM# 607822) PMID:33274538
- CYP7B1: green, (biallelic; Spastic paraplegia 5A, autosomal recessive, MIM#	270800) PMID:19439420 PMID:18252231
- ATAD3A (ATPase family AAA domain containing 3A): green, (both monoallelic and biallelic; Harel-Yoon syndrome, MIM# 617183) PMID:28158749 PMID:27640307
- AMPD2: red, (biallelic; Spastic paraplegia 63 MIM#615686) PMID:24482476 PMID:30089829
- CYP2U1: green, (biallelic; Spastic paraplegia 56, autosomal recessive, 615030) PMID:23176821 PMID:32006740
- SPTAN1: green, (both monoallelic and biallelic; Spastic Paraplegia MONDO:0019064, SPTAN1-related; Autosomal dominant spastic paraplegia-91, with or without cerebellar ataxia (SPG91), MIM#620538) PMID:34526651
- RNU7-1 (RNA, U7 small nuclear 1): green, (biallelic; Aicardi-Goutieres syndrome 9, MIM# 619487) PMID:33230297
- ERLIN2: green, (both monoallelic and biallelic; Spastic paraplegia 18, autosomal recessive, MIM# 611225; Spastic paraplegia 18A, autosomal dominant, MIM# 620512) PMID:23109145 PMID:21330303
- SLC25A15 (solute carrier family 25 member 15): green, (biallelic; Hyperornithinemia-hyperammonemia-homocitrullinemia syndrome MIM#238970) PMID:16376511 PMID:22465082
- SPG7: green, (biallelic; Spastic paraplegia 7, autosomal recessive, MIM#	607259) PMID:22571692
- ATL1: green, (both monoallelic and biallelic; Hereditary sensory neuropathy type ID, MIM 613708; Spastic paraplegia 3A, MIM 182600) PMID:16401858 PMID:16537571
- FOXG1: red, (monoallelic; Rett syndrome)
- PI4KA: green, (biallelic; Neurodevelopmental syndrome with hypomyelinating leukodystrophy; Spastic paraplegia 84, autosomal recessive, MIM# 619621)
- TUBA4A: green, (monoallelic; Hereditary ataxia MONDO:0100309, TUBA4A-related) PMID:38884572 PMID:37418012
- SVBP: amber, (biallelic; Spastic paraplegia 94, autosomal recessive, MIM#	621150) PMID:39412222
- GLRX5: green, (biallelic; Spasticity, childhood-onset, with hyperglycinemia	616859) PMID:30770271
- MTRFR: green, (biallelic; Spastic paraplegia 55, autosomal recessive, 615035; optic atrophy and spasticity, tibial muscle weakness and atrophy, peripheral neuropathy) PMID:23188110 PMID:24080142
- C19orf12: green, (both monoallelic and biallelic; Neurodegeneration with brain iron accumulation 4, 614298; Spastic paraplegia 43, autosomal recessive, 615043) PMID:33688131 PMID:21981780
- MARS1: amber, (biallelic; Spastic paraplegia 70, autosomal recessive, MIM# 620323) PMID:24482476 PMID:34585293
- NIPA1: green, (monoallelic; Spastic paraplegia 6, autosomal dominant, MIM#	600363) PMID:14508710 PMID:15711826
- ADAR: green, (biallelic; Aicardi-Goutieres syndrome 6, 615010 autosomal recessive)
- POLR3A: green, (biallelic; Spastic ataxia) PMID:31637490
- KIDINS220: green, (monoallelic; Spastic paraplegia, intellectual disability, nystagmus, and obesity, MIM# 617296; MONDO:0015007) PMID:27005418 PMID:29667355
- SLC1A4 (solute carrier family 1 member 4): green, (biallelic; Spastic tetraplegia, thin corpus callosum, and progressive microcephaly, 616657; MONDO:0014725) PMID:25930971 PMID:26138499
- DNM2: red, (monoallelic; Complicated hereditary spastic paraplegia) PMID:26517984
- RTN2: green, (monoallelic; Spastic paraplegia 12, autosomal dominant, 604805; MONDO:0011489) PMID:22232211 PMID:27165006
- FARS2: green, (biallelic; Spastic paraplegia 77, autosomal recessive, 617046) PMID:26553276 PMID:25851414
- KIF1A: green, (both monoallelic and biallelic; Spastic paraplegia 30, autosomal dominant MIM# 610357; Spastic paraplegia 30, autosomal recessive 620607) PMID:26410750 PMID:21487076
- CCDC82: green, (biallelic; Neurodevelopmental disorder, MONDO:0700092, CCDC82-related) PMID:35373332 PMID:35118659
- PGBD5: green, (biallelic; Neurodevelopmental disorder with seizures, hypotonia, and variable spasticity, MIM#	621482) PMID:41533792
- BICD2: amber, (both monoallelic and biallelic; Spinal muscular atrophy, lower extremity-predominant, 2A, autosomal dominant, MIM#615290; Spinal muscular atrophy, lower extremity-predominant, 2B, autosomal do) PMID:23664120 PMID:25497877
- GAD1: red, (biallelic; Cerebralpalsy, spasticquadriplegic,1, 603513) PMID:15571623
- SREBF2: amber, (biallelic; Hereditary spastic paraplegia, MONDO:0019064, SREBF2-related) PMID:39814172
- SPART: green, (biallelic; Troyer syndrome, MIM# 275900; SPG20) PMID:12134148 PMID:20437587
- GPT2: green, (biallelic; Neurodevelopmental disorder with microcephaly and spastic paraplegia, MIM# 616281) PMID:29882329 PMID:31471722
- RPS6KC1: green, (biallelic; Neurodevelopmental disorder with spasticity, thin corpus callosum, and decreased brain white matter, MIM# 621460) PMID:41130203
- FAR1: green, (both monoallelic and biallelic; Cataracts, spastic paraparesis, and speech delay, MIM#619338; Peroxisomal fatty acyl-CoA reductase 1 disorder, MIM#	616154)
- CYP27A1: green, (biallelic; Cerebrotendinous xanthomatosis, 213700; MONDO:0008948)
- GAN: green, (biallelic; Giant axonal neuropathy-1, MIM#	256850) PMID:26381321 PMID:11062483
- NOTCH1: green, (monoallelic; Genetic cerebral small vessel disease (MONDO:0018787), NOTCH1-related) PMID:35947102
- SPG21: green, (biallelic; Mast syndrome, 248900; Spastic Paraplegia, autosomal recessive) PMID:14564668 PMID:24451228
- TECPR2: green, (biallelic; Spastic paraplegia 49, autosomal recessive, 615031; Autonomic-sensory neuropathy) PMID:23176824 PMID:26542466
- CCDC88C: amber, (monoallelic; Early-onset pure hereditary spastic paraplegia) PMID:33602173
- LYST: amber, (biallelic; spastic paraplegia; Spastic paraplegia) PMID:26307451 PMID:24521565
- NKX6-2: green, (biallelic; Spastic ataxia 8, autosomal recessive, with hypomyelinating leukodystrophy, 617560; MONDO:0033043) PMID:28575651 PMID:15601927
- ENTPD1: green, (biallelic; Spastic paraplegia 64, autosomal recessive MIM#615683) PMID:24482476 PMID:30652007
- IFIH1: green, (monoallelic; Aicardi-Goutieres syndrome 7 MIM#615846) PMID:25243380 PMID:31427910
- MTPAP: red, (biallelic; ?Spastic ataxia 4, autosomal recessive, 613672; Ataxia, spastic, 4) PMID:27391121 PMID:20970105
- ARL6IP1: green, (biallelic; Spastic paraplegia 61, autosomal recessive, MIM#615685) PMID:24482476 PMID:31272422
- IRF2BPL: amber, (monoallelic; Neurodevelopmental disorder with regression, abnormal movements, loss of speech, and seizures	618088) PMID:30166628
- ZFYVE26: green, (biallelic; Spastic paraplegia 15, autosomal recessive, MIM#	270700)
- REEP2: green, (both monoallelic and biallelic; Spastic paraplegia 72, dominant and recessive, MIM# 615625; MONDO:0014282) PMID:33526816 PMID:28491902
- ARSI: red, (biallelic; Childhood onset spastic paraplegia) PMID:24482476
- GALC: green, (biallelic; Krabbe disease MIM#245200) PMID:9272171 PMID:11971051
- CD99L2: green, (x-linked; Neurodevelopmental disorder, MONDO:0700092; CD99L2-related) PMID:41690933
- STXBP1: red, (monoallelic; Spasticity; Early infantile epileptic encephalopathy 4) PMID:32815282
- ATP5MC3: green, (monoallelic; Dystonia, early-onset, and/or spastic paraplegia, MIM#619681) PMID:34636445 PMID:34954817
- EXOSC3: amber, (biallelic; Pontocerebellar hypoplasia, type 1b; Complicated hereditary spastic paraplegia) PMID:25149867 PMID:23975261
- ACOX1 (acyl-CoA oxidase 1): red, (biallelic; Pseudoneonatal adrenoleukodystrophy) PMID:18536048
- WASHC5 (WASH complex subunit 5): green, (monoallelic; Spastic paraplegia 8, autosomal dominant, 603563; MONDO:0011339) PMID:23455931 PMID:17160902
- SPG11: green, (biallelic; Spastic paraplegia 11, autosomal recessive, MIM#	604360) PMID:18067136
- USP8: amber, (biallelic; Complicated hereditary spastic paraplegia) PMID:24482476
- SPTSSA: amber, (both monoallelic and biallelic; Spastic paraplegia 90B, autosomal recessive , MIM# 620417; Spastic paraplegia 90A, autosomal dominant, MIM# 620416) PMID:36718090 PMID:40533086
- REEP1: green, (monoallelic; Spastic paraplegia 31, autosomal dominant, MIM#	610250) PMID:16826527 PMID:19034539
- RAB3GAP2: green, (biallelic; Martsolf syndrome	212720)
- SLC19A3: red, (biallelic; Biotin-thiamine-responsive basal ganglia disease, MIM#607483)
- DDHD1: green, (biallelic; Hereditary spastic paraplegia 28, MONDO:0012256)
- HARS2: red, (biallelic; Perrault syndrome 2, MIM#614926)
- BSCL2: green, (biallelic; Silver spastic paraplegia syndrome MIM#270685; Encephalopathy, progressive, with or without lipodystrophy	MIM#615924)
- ABCD1: green, (x-linked; Adrenoleukodystrophy, MIM#	300100)
- B4GALNT1: green, (biallelic; Spastic paraplegia 26, autosomal recessive MIM#609195)
- SLC2A1: green, (both monoallelic and biallelic; GLUT1 deficiency syndrome 1, infantile onset, severe, MIM# 606777; Developmental delay)
- GBE1: green, (biallelic; Polyglucosan body disease, adult form MIM#263570) PMID:23034915
- RAB1A: green, (monoallelic; neurodevelopmental disorder MONDO:0700092, RAB1A-related) PMID:37924809
- RNASEH2B: green, (biallelic; Aicardi Goutieres syndrome 2, MIM# 610181) PMID:29691679 PMID:30223285
- VAMP1: amber, (monoallelic; Spastic ataxia 1, autosomal dominant, MIM#	108600) PMID:22958904
- ALS2: green, (biallelic; ALS2-related motor neuron disease, MONDO:0100227)
- HSPD1: green, (both monoallelic and biallelic (but biallelic mutations cause a more severe disease form); Leukodystrophy, hypomyelinating, 4, MIM#	612233; Spastic paraplegia 13, autosomal dominant, MIM#	605280)
- TSPOAP1: green, (biallelic; Dystonia, intellectual disability and cerebellar atrophy) PMID:33539324
- ALK: amber, (monoallelic; Spastic-dystonic diplegia)
- NT5C2: green, (biallelic; Spastic paraplegia 45, autosomal recessive, MIM# 613162; MONDO:0013165) PMID:24482476 PMID:32153630
- ARG1: green, (biallelic; Progressive spastic tetraplegia; Argininaemia, 207800) PMID:29726057
- TAF1C: green, (biallelic; complex neurodevelopmental disorder, TAF1C-related, MONDO:0100038) PMID:40371665 PMID:32779182
- RINT1: green, (biallelic; Hereditary spastic paraplegia, MONDO:0019064, RINT1-related) PMID:37463447 PMID:38990652
- NFU1 (NFU1 iron-sulfur cluster scaffold): green, (biallelic; Multiple mitochondrial dysfunctions syndrome 1 (MIM#605711); Spastic paraplegia 93, autosomal recessive, MIM# 620938) PMID:36256512
- WDR45B: green, (biallelic; Profound developmental delay, early-onset refractory epilepsy, progressive spastic quadriplegia and contractures, and brain malformations; Neurodevelopmental di) PMID:21937992 PMID:28503735
- HACE1 (HECT domain and ankyrin repeat containing E3 ubiquitin protein ligase 1): green, (biallelic; Spastic paraplegia and psychomotor retardation with or without seizures, 616756; MONDO:0014764) PMID:26424145 PMID:26437029
- FICD (FIC domain protein adenylyltransferase): green, (biallelic; Spastic paraplegia 92, autosomal recessive, MIM# 620911) PMID:36136088
- AP4E1: green, (biallelic; Spastic paraplegia 51, autosomal recessive, 613744) PMID:20972249 PMID:21620353
- GJC2: amber, (biallelic; Spastic paraplegia 44, autosomal recessive, MIM#	613206) PMID:19056803 PMID:31431325
- AIMP1: green, (biallelic; Leukodystrophy, hypomyelinating, 3, MIM#260600) PMID:21092922 PMID:24958424
- OPA3: green, (biallelic; 3-methylglutaconic aciduria, type III, MIM#	258501)
- HPDL: green, (biallelic; Neurodevelopmental disorder with progressive spasticity and brain white matter abnormalities (NEDSWMA), MIM#619026; Progressive neurological disorder) PMID:32707086
- TMEM63C: green, (biallelic; Spastic paraplegia 87, autosomal recessive, MIM# 619966)
- AP4B1: green, (biallelic; Spastic paraplegia 47, autosomal recessive, 614066) PMID:21620353 PMID:22290197
- PNPLA8 (patatin like domain 8, phospholipase A2): green, (biallelic; Complex neurodevelopmental disorder, MONDO:0100038, PNPLA8-related)
- MAG: green, (biallelic; Spastic paraplegia 75, autosomal recessive, 616680; Cerebellar ataxia) PMID:31402626 PMID:24482476
- VPS37A: amber, (biallelic; Spastic paraplegia 53, autosomal recessive, MIM# 614898, AR) PMID:22717650
- INPP4A: green, (biallelic; Neurodevelopmental disorder with growth impairment, quadriparesis, and poor or absent speech, MIM# 621354)
- CLPP: red, (biallelic; Perrault syndrome 3 MIM#614129) PMID:22037954
- ABHD16A: green, (biallelic; Spastic paraplegia 86, autosomal recessive, MIM# 619735; Intellectual Disability)
- ZFYVE27 (zinc finger FYVE-type containing 27): red, (monoallelic; Spastic paraplegia 33, autosomal dominant, MIM#610244) PMID:29980238 PMID:18606302
- SEC31A: green, (biallelic; Neurodevelopmental disorder with spastic quadriplegia, optic atrophy, seizures, and structural brain anomalies, MIM#	618651; congenital neurodevelopmental syndr) PMID:30464055 PMID:40508110
- ATP13A2: green, (biallelic; Spastic paraplegia 78, autosomal recessive, 617225; Kufor-Rakeb syndrome, 606693 AR) PMID:27217339 PMID:28137957
- ALDH3A2: green, (biallelic; Sj gren-Larsson syndrome)
- SPAST (spastin): green, (both monoallelic and biallelic; Spastic paraplegia 4, autosomal dominant, MIM# 182601; Cerebral Palsy MONDO:0006497, SPAST-related, AR) PMID:41000004
- DSTYK (dual serine/threonine and tyrosine protein kinase): amber, (biallelic; Spastic paraplegia 23, MIM#270750) PMID:28157540 PMID:23862974
- FA2H: green, (biallelic; Spastic paraplegia 35, autosomal recessive, MIM#	612319) PMID:20104589 PMID:23745665
- UBAP1: green, (monoallelic; Childhood-onset hereditary spastic paraplegia; Spastic paraplegia 80, autosomal dominant	618418) PMID:31696996
- TTR: red, (monoallelic; Amyloidosis, hereditary, transthyretin-related, MIM# 105210) PMID:8960746
- LARS2: red, (biallelic; Perrault syndrome 4 MIM#615300)
- CPT1C: amber, (monoallelic; Spastic paraplegia 73, autosomal dominant, MIM#616282; MONDO:0014568) PMID:25751282 PMID:30911584
- KLC4: red, (biallelic; Neurodegeneration, early-childhood-onset, with retinitis pigmentosa, sensorineural hearing loss, and demyelinating peripheral neuropathy, MIM# 621129) PMID:26423925
- SNAPC4 (small nuclear RNA activating complex polypeptide 4): green, (biallelic; Neurodevelopmental disorder with motor regression, progressive spastic paraplegia, and oromotor dysfunction, MIM# 620515) PMID:36965478
- FXN: green, (biallelic; Friedreich ataxia, 229300)
- GFAP: green, (monoallelic; Alexander disease MONDO:0008752) PMID:34146839
- SERAC1: green, (biallelic; 3-methylglutaconic aciduria with deafness, encephalopathy, and Leigh-like syndrome, MIM# 614739)
- MAPK8IP3 (mitogen-activated protein kinase 8 interacting protein 3): green, (monoallelic; Neurodevelopmental disorder with or without variable brain abnormalities	618443) PMID:30945334
- SACS: green, (biallelic; Spastic ataxia, Charlevoix-Saguenay type, MIM@	270550)
- TBCB (tubulin folding cofactor B): amber, (biallelic; Neurodevelopmental disorder with behavioural abnormalities and childhood onset spastic paraplegia, MIM# 621382)
- UCHL1: green, (both monoallelic and biallelic; Spastic paraplegia 79A, autosomal dominant, MIM# 620221; Spastic paraplegia 79, autosomal recessive, 615491) PMID:23359680 PMID:3340629
- WDR48: red, (biallelic; Spastic paraplegia) PMID:24482476
- SOX10: amber, (monoallelic; Neurocristopathy; PCWH syndrome, MIM#609136) PMID:28534044
- FBXO7: green, (biallelic; Parkinson disease 15, autosomal recessive MIM#260300) PMID:18513678 PMID:19038853
- MED27: green, (biallelic; Neurodevelopmental disorder with spasticity, cataracts, and cerebellar hypoplasia, MIM# 619286) PMID:33443317
- TBCE: green, (biallelic; Encephalopathy, progressive, with amyotrophy and optic atrophy	617207)
- ZFR: red, (biallelic; Complicated hereditary spastic paraplegia) PMID:24482476
- TPP1: red, (biallelic; Ceroid lipofuscinosis neuronal 2, MIM#204500) PMID:27217339
- MARS2: green, (biallelic; Spastic ataxia 3, autosomal recessive MIM#611390) PMID:16672289 PMID:22448145
- BCAS3: green, (biallelic; Hengel-Maroofian-Schols syndrome, MIM# 619641) PMID:34022130
- AP4S1: green, (biallelic; developmental delay; Spastic paraplegia 52, autosomal recessive, 614067) PMID:21620353 PMID:25552650
- ATP1A1: red, (monoallelic; Hereditary spastic paraplegia) PMID:31705535
- SELENOI (selenoprotein I): green, (biallelic; Spastic paraplegia 81, autosomal recessive 618768) PMID:28052917 PMID:29500230
- GCH1: green, (monoallelic; Hereditary spastic paraplegia MONDO:0019064, GCH1-related) PMID:21935284 PMID:24509643
- KIF5A: green, (monoallelic; Spastic paraplegia 10, autosomal dominant, MIM#	604187) PMID:16489470 PMID:21623771
- AMFR (autocrine motility factor receptor): green, (biallelic; Spastic paraplegia 89, autosomal recessive, MIM# 620379) PMID:37119330
- COQ7: green, (biallelic; Hereditary spastic paraplegia, COQ7-related (MONDO#0019064))
- SOD1: green, (biallelic; Spastic tetraplegia and axial hypotonia, progressive, MIM#618598) PMID:31332433
- GJA1: green, (biallelic; Hereditary spastic paraplegia; Oculodentodigital dysplasia, 164200, Oculodentodigital dysplasia, autosomal recessive, 257850) PMID:31023660
- IFRD1: red, (monoallelic; Hereditary spastic paraplegia MONDO:0019064, IFRD1-related) PMID:29362493
- TUBB4A: green, (monoallelic; Leukodystrophy, hypomyelinating, 6, MIM#	612438) PMID:23582646 PMID:24850488
- AFG3L2: green, (biallelic; Spastic ataxia 5, autosomal recessive, MIM# 614487; Spinocerebellar ataxia 28, MIM# 610246) PMID:22022284 PMID:20208537
- ELOVL1 (ELOVL fatty acid elongase 1): green, (monoallelic; Ichthyotic keratoderma, spasticity, hypomyelination, and dysmorphic facies, MIM#	618527) PMID:29496980 PMID:32123819
- SLC16A2: green, (x-linked; Allan-Herndon-Dudley syndrome, 300523, XL) PMID:15980113 PMID:31410843
- RAB3A: green, (monoallelic; neurodevelopmental disorder MONDO:0700092) PMID:40166812
- PNPLA6: amber, (biallelic; Spastic paraplegia 39, autosomal recessive, MIM#	612020) PMID:18313024
- AP5Z1: green, (biallelic; Spastic paraplegia 48, autosomal recessive, MIM#	613647) PMID:26085577
- RNF170: green, (biallelic; Spastic paraplegia 85, autosomal recessive, MIM# 619686) PMID:31636353
- SHMT2: green, (biallelic; Neurodevelopmental disorder with cardiomyopathy, spasticity, and brain abnormalities (NEDCASB), MIM#619121; Congenital microcephaly) PMID:33015733
- SAMHD1: green, (biallelic; Aicardi Goutieres syndrome 5, MIM# 612952)
- SARS2: red, (biallelic; Progressive spastic paraplegia) PMID:27279129
- TFG: green, (biallelic; Spastic paraplegia 57, autosomal recessive, MIM# 615658) PMID:30467354 PMID:30157421
- KDM5C: green, (x-linked; Intellectual developmental disorder, X-linked syndromic, Claes-Jensen type MIM# 300534; MONDO:0010355) PMID:15586325 PMID:32279304
- CHMP3 (charged multivesicular body protein 3): amber, (biallelic; Hereditary spastic paraplegia (MONDO:0019064), CHMP3-related)
- DARS1: green, (biallelic; Hypomyelination with brainstem and spinal cord involvement and leg spasticity, MIM# 615281) PMID:25527264 PMID:23643384
- KIF1C: green, (biallelic; Spastic ataxia 2, autosomal recessive, 611302; Spastic ataxia 2, autosomal recessive) PMID:24482476 PMID:24319291
- GBA2: green, (biallelic; Spastic paraplegia 46, autosomal recessive, MIM#	614409) PMID:23332916 PMID:23332917
- GSN: red, (monoallelic; Spastic ataxia, MONDO:0017845, GSN-related)
- AP4M1: green, (biallelic; Spastic paraplegia 50, autosomal recessive, 612936) PMID:19559397 PMID:21937992
- GRID2: red, (monoallelic; Complicated spastic paraplegia) PMID:24122788
- DDHD2: green, (biallelic; Spastic paraplegia 54, autosomal recessive, MIM#	615033; MONDO:0014018) PMID:23486545 PMID:24482476
- KCNA2: green, (monoallelic; Hereditary spastic paraplegia and ataxia)
- AAAS: amber, (biallelic; Achalasia-addisonianism-alacrimia syndrome MIM#231550; complicated hereditary spastic paraplegia) PMID:30381913
- UNC80: amber, (biallelic; Hypotonia, infantile, with psychomotor retardation and characteristic facies 2) PMID:27513830
- CCT5: red, (biallelic; Neuropathy, hereditary sensory, with spastic paraplegia; Sensory Neuropathy with Spastic Paraplegia) PMID:16399879
- PGAP1: red, (biallelic; Mental retardation, autosomal recessive 42) PMID:24482476
- KLC2: green, (biallelic; Spastic paraplegia, optic atrophy, and neuropathy, MIM#609541)
- KPNA3: green, (monoallelic; Spastic paraplegia-88 (SPG88), MIM#620106) PMID:34564892
- IBA57: green, (biallelic; Spastic paraplegia 74, autosomal recessive MIM#616451) PMID:25609768 PMID:30258207
- PCYT2: green, (biallelic; global developmental delay; regression) PMID:31637422
- SLC33A1: red, (monoallelic; Spastic paraplegia 42, autosomal dominant, MIM#	612539) PMID:19061983 PMID:20461110
